Relations of Homo sapiens RTF2 in curated interaction databases, through Pathway Commons

RTF2 interacts with AAR2 (BioGRID) [PMID 28515276]; ABL1 (BioGRID) [PMID 26344197]; AHCY (IntAct) [PMID 28877994]; APBA3 (IntAct/BioGRID) [PMID 28514442]; ATG16L1 (BioGRID) [PMID 30196744]; BAG3 (BioGRID) [PMID 23824909]; BBOX1 (IntAct/BioGRID) [PMID 26186194, 28514442, 33961781]; BBS1 (BioGRID) [PMID 33961781]; BRD4 (BioGRID) [PMID 32416067]; CARM1 (BioGRID) [PMID 33961781]; CBS (BioGRID) [PMID 26344197]; CDK6 (BioGRID) [PMID 26186194]; CES2 (BioGRID) [PMID 33961781]; CTPS1 (BioGRID) [PMID 26344197]; CTTN (IntAct) [PMID 28877994]; DCAF10 (BioGRID) [PMID 33961781]; DDI1 (BioGRID) [PMID 32839439]; DDX17 (BioGRID) [PMID 26344197]; DMAP1 (BioGRID) [PMID 33961781]; EEF1AKMT2 (BioGRID) [PMID 35831314]; EFTUD2 (BioGRID) [PMID 28515276]; EP300 (BioGRID) [PMID 33742100]; ESR2 (BioGRID) [PMID 29509190]; FLNB (BioGRID) [PMID 33961781]; FLNC (BioGRID) [PMID 33961781].
RTF2 interacts with FLYWCH2 (BioGRID) [PMID 35831314]; H3C1 (IntAct/BioGRID) [PMID 29568061]; H3C10 (IntAct/BioGRID) [PMID 29568061]; H3C11 (IntAct/BioGRID) [PMID 29568061]; H3C12 (IntAct/BioGRID) [PMID 29568061]; H3C2 (IntAct/BioGRID) [PMID 29568061]; H3C3 (IntAct/BioGRID) [PMID 29568061]; H3C4 (IntAct/BioGRID) [PMID 29568061]; H3C6 (IntAct/BioGRID) [PMID 29568061]; H3C7 (IntAct/BioGRID) [PMID 29568061]; H3C8 (IntAct/BioGRID) [PMID 29568061]; HIF1AN (IntAct/BioGRID) [PMID 26972000]; HNF4A (BIND) [PMID 14988562]; HNRNPL (BioGRID) [PMID 28611215]; IL1R2 (BioGRID) [PMID 33961781]; KDM2A (BioGRID) [PMID 33961781]; KDM2B (BioGRID) [PMID 33961781]; KDM4B (BioGRID) [PMID 33961781]; KIFBP (BioGRID) [PMID 33961781]; KLHL18 (BioGRID) [PMID 33961781]; LARS1 (BioGRID) [PMID 26344197]; LATS1 (BioGRID) [PMID 35941108]; LDLRAD4 (BioGRID) [PMID 26186194]; MEOX2 (BioGRID) [PMID 33961781]; MILR1 (BioGRID) [PMID 33961781].
RTF2 interacts with MND1 (BioGRID) [PMID 33961781]; MYC (BioGRID) [PMID 29467282]; NAPA (IntAct) [PMID 28877994]; NAPG (IntAct) [PMID 28877994]; NCBP3 (IntAct) [PMID 26382858]; NOSIP (BioGRID) [PMID 35831314]; NTAQ1 (BioGRID) [PMID 33961781]; OGT (IntAct/BioGRID) [PMID 26496610]; PHGDH (IntAct) [PMID 28877994]; PIH1D1 (BioGRID) [PMID 28515276]; PIN4 (BioGRID) [PMID 26344197]; PLEKHA7 (IntAct) [PMID 28877994]; PML (BioGRID) [PMID 34795231]; PNKD (BioGRID) [PMID 26186194]; PRKN (BioGRID) [PMID 35256949]; PRPF8 (BioGRID) [PMID 28515276]; PTGER4 (IntAct/BioGRID) [PMID 28298427]; PTGR2 (BioGRID) [PMID 35831314]; RABGGTA (BioGRID) [PMID 33961781]; RASL11A (BioGRID) [PMID 33961781]; RPN1 (IntAct) [PMID 28877994]; RPRD1B (IntAct) [PMID 28877994]; RPSA (IntAct) [PMID 28877994]; RRBP1 (IntAct) [PMID 28877994]; RRP1B (IntAct) [PMID 20926688].
RTF2 interacts with RSPRY1 (IntAct) [PMID 28877994]; SAFB (IntAct) [PMID 28877994]; SDC4 (IntAct) [PMID 28877994]; SEC13 (IntAct) [PMID 28877994]; SEC23A (IntAct) [PMID 28877994]; SEC23B (IntAct) [PMID 28877994]; SEC24C (IntAct) [PMID 28877994]; SEH1L (IntAct) [PMID 28877994]; SEMA7A (IntAct) [PMID 28877994]; SEPHS1 (IntAct) [PMID 28877994]; SEPTIN2 (IntAct) [PMID 28877994]; SEPTIN7 (IntAct) [PMID 28877994]; SERPINH1 (IntAct) [PMID 28877994]; SET (IntAct) [PMID 28877994]; SETD1A (IntAct) [PMID 28877994]; SF1 (IntAct) [PMID 28877994]; SFPQ (IntAct) [PMID 28877994]; SGF29 (IntAct) [PMID 28877994]; SGTA (IntAct) [PMID 28877994]; SH3GL1 (IntAct) [PMID 28877994]; SH3KBP1 (IntAct) [PMID 28877994]; SHKBP1 (IntAct) [PMID 28877994]; SIPA1L3 (IntAct) [PMID 28877994]; SLBP (IntAct) [PMID 28877994]; SMN1 (IntAct) [PMID 28877994].
RTF2 interacts with SMN2 (IntAct) [PMID 28877994]; SMTN (IntAct) [PMID 28877994]; SNRNP70 (IntAct) [PMID 28877994]; SNW1 (IntAct) [PMID 28877994]; SNX9 (IntAct) [PMID 28877994]; SORBS1 (IntAct) [PMID 28877994]; SORBS2 (IntAct) [PMID 28877994]; SPINT1 (IntAct) [PMID 28877994]; SPRY2 (IntAct/BioGRID) [PMID 21900206]; SPTAN1 (IntAct) [PMID 28877994]; SPTBN1 (IntAct) [PMID 28877994]; SQSTM1 (IntAct) [PMID 28877994]; SRC (IntAct) [PMID 28877994]; SRRM2 (IntAct) [PMID 28877994]; SRRT (IntAct) [PMID 28877994]; SSR1 (IntAct) [PMID 28877994]; STOML2 (IntAct) [PMID 28877994]; STON2 (IntAct) [PMID 28877994]; TCEAL1 (BioGRID) [PMID 33961781]; TENT4B (BioGRID) [PMID 26496610]; TEX28 (IntAct/BioGRID) [PMID 28514442, 33961781]; TEX28P1 (IntAct/BioGRID) [PMID 28514442, 33961781]; TEX28P2 (IntAct/BioGRID) [PMID 28514442, 33961781]; TMEM184A (IntAct/BioGRID) [PMID 28514442, 33961781]; TMEM69 (BioGRID) [PMID 33961781].
RTF2 interacts with TOLLIP (BioGRID) [PMID 33545068]; TRIM28 (BioGRID) [PMID 29955894]; TRIM67 (BioGRID) [PMID 36215168]; TRMT1 (BioGRID) [PMID 26344197]; UBE2D2 (BioGRID) [PMID 29643511]; UBE2L3 (BioGRID) [PMID 29643511]; WRAP73 (IntAct) [PMID 17353931]; YARS1 (BioGRID) [PMID 35831314]; ZBTB2 (BioGRID) [PMID 33961781]; ZIC2 (BioGRID) [PMID 33961781]; ZRANB1 (BioGRID) [PMID 35944360].